Gene set: SPANXA2-OT1
Species: Homo sapiens
Database: Enrichr library lncHUB lncRNA Co-Expression
Set type: genes whose expression correlates most with the named gene across public RNA-seq samples
Resource: https://amp.pharm.mssm.edu/lnchub/

Genes (100):
- SPATA22 (spermatogenesis associated 22)
- HIC2 (HIC ZBTB transcriptional repressor 2)
- NLRP9 (NLR family pyrin domain containing 9)
- ZNF728 (zinc finger protein 728)
- ZFP42 (ZFP42 zinc finger protein)
- UNG (uracil DNA glycosylase)
- USP6 (ubiquitin specific peptidase 6)
- CPEB1 (cytoplasmic polyadenylation element binding protein 1)
- GABRA3 (gamma-aminobutyric acid type A receptor subunit alpha3)
- ANHX (anomalous homeobox)
- ZNF729 (zinc finger protein 729)
- TSPYL6 (TSPY like 6)
- AEN (apoptosis enhancing nuclease)
- ZNF534 (zinc finger protein 534)
- ZNF716 (zinc finger protein 716)
- MMP25 (matrix metallopeptidase 25)
- NANOS3 (nanos C2HC-type zinc finger 3)
- SPMIP9 (sperm microtubule inner protein 9)
- IL12B (interleukin 12B)
- RBMXL3 (RBMX like 3)
- ZNF490 (zinc finger protein 490)
- ERCC6L (ERCC excision repair 6 like DNA helicase)
- TET1 (tet methylcytosine dioxygenase 1)
- ZBTB39 (zinc finger and BTB domain containing 39)
- ZNF676 (zinc finger protein 676)
- ZNF560 (zinc finger protein 560)
- POU5F1B (POU class 5 homeobox 1B)
- VENTX (VENT homeobox)
- UTF1 (undifferentiated embryonic cell transcription factor 1)
- RPL10L (ribosomal protein L10 like)
- OOEP (oocyte expressed protein)
- DDX43 (DEAD-box helicase 43)
- NANOGP8 (Nanog homeobox retrogene P8)
- ZNF578 (zinc finger protein 578)
- BEND3 (BEN domain containing 3)
- HERC5 (HECT and RLD domain containing E3 ubiquitin protein ligase 5)
- FAM222B (family with sequence similarity 222 member B)
- SLC66A3 (solute carrier family 66 member 3)
- SLC2A14 (solute carrier family 2 member 14)
- KLHL18 (kelch like family member 18)
- HYAL4 (hyaluronidase 4)
- INSL3 (insulin like 3)
- TCL1A (TCL1 family AKT coactivator A)
- DCAF4L1 (DDB1 and CUL4 associated factor 4 like 1)
- REDIC1 (regulator of DNA class I crossover intermediates 1)
- OR7E24 (olfactory receptor family 7 subfamily E member 24)
- MSH2 (mutS homolog 2)
- RNF17 (ring finger protein 17)
- DMRT1 (doublesex and mab-3 related transcription factor 1)
- ZAN (zonadhesin)
- WDHD1 (WD repeat and HMG-box DNA binding protein 1)
- NR6A1 (nuclear receptor subfamily 6 group A member 1)
- CLEC6A (C-type lectin domain containing 6A)
- TCL1B (TCL1 family AKT coactivator B)
- TBPL2 (TATA-box binding protein like 2)
- DCAF4L2 (DDB1 and CUL4 associated factor 4 like 2)
- PRR23A (proline rich 23A)
- ZNF705B (zinc finger protein 705B)
- FAM124B (family with sequence similarity 124 member B)
- C19orf85 (chromosome 19 open reading frame 85)
- AKAP3 (A-kinase anchoring protein 3)
- ZNF723 (zinc finger protein 723)
- SALL4 (spalt like transcription factor 4)
- PHTF2 (putative homeodomain transcription factor 2)
- KHDC3L (KH domain containing 3 like, subcortical maternal complex member)
- DAZL (deleted in azoospermia like)
- ERVW-1 (endogenous retrovirus group W member 1, envelope)
- POU5F1 (POU class 5 homeobox 1)
- ZNF705D (zinc finger protein 705D)
- DPPA5 (developmental pluripotency associated 5)
- GPHA2 (glycoprotein hormone subunit alpha 2)
- DDX4 (DEAD-box helicase 4)
- GDPD4 (glycerophosphodiester phosphodiesterase domain containing 4)
- PHC1 (polyhomeotic homolog 1)
- HELLS (helicase, lymphoid specific)
- ATP11C (ATPase phospholipid transporting 11C (ATP11C blood group))
- RBMXL2 (RBMX like 2)
- PIM2 (Pim-2 proto-oncogene, serine/threonine kinase)
- SOCS4 (suppressor of cytokine signaling 4)
- KLRG2 (killer cell lectin like receptor G2)
- NANOG (Nanog homeobox)
- CLEC4D (C-type lectin domain family 4 member D)
- PIWIL2 (piwi like RNA-mediated gene silencing 2)
- MKRN1 (makorin ring finger protein 1)
- TBXT (T-box transcription factor T)
- IQCF5 (IQ motif containing F5)
- L1TD1 (LINE1 type transposase domain containing 1)
- VRTN (vertebrae development associated)
- ZNF99 (zinc finger protein 99)
- IQCF1 (IQ motif containing F1)
- MYBL2 (MYB proto-oncogene like 2)
- NSMAF (neutral sphingomyelinase activation associated factor)
- GIP (gastric inhibitory polypeptide)
- LUZP4 (leucine zipper protein 4)
- ZNF98 (zinc finger protein 98)
- HDGFL1 (HDGF like 1)
- TUBB8 (tubulin beta 8 class VIII)
- ZNF492 (zinc finger protein 492)
- TPTE (transmembrane phosphatase with tensin homology)
- TUBB8B (tubulin beta 8B)
